Organism: Homo sapiens
Source: ChEA3, GTEx co-expression library
Content: the 300 genes whose expression follows the factor's most closely across GTEx samples

Co-expressed genes (300):
DRG1, PPM1G, LYAR, CDKN3, SPESP1, KDM4D, BOLL, GKAP1, NKAPL, TUBG1, LCA5L, CATSPERT, PABPC3, HDGFL1, LRRIQ3, SPATA4, SLC9B1, AGBL5, CCDC62, ADAM30, FAM186B, WDR53, DDX20, CUL3, GK2,
PAPOLB, SPATA16, ADAM32, PPP3R2, COIL, ROPN1, PDHA2, SOX30, TPD52L3, PPP1R2B, HSF5, ZPBP, NUP155, CCDC158, RNF32, MAEL, BRDT, PIH1D2, SPATA24, SSMEM1, CCDC42, TTC29, AKR1E2, TEX56P, ACR,
SLCO6A1, ADAD1, ANKRD7, GTSF1, MCHR2-AS1, IPO5, MROH2B, IQUB, PHF7, REC114, ODF2, CHCT1, GTF2A2, CCT6B, RUVBL2, TMEM225B, MRGBP, C11orf65, CCDC83, ROPN1B, BOD1L2, BRAP, PFN4, CT62, LDHC,
LINC02901, SPATA31G1, TTLL5, ZFAND4, C16orf95, SPATA17, SPACA1, RNF113B, ZPBP2, DEUP1, MORC2-AS1, CALR3, RPL10L, KLHL10, SLC6A16, PRSS54, TSACC, PRPS1L1, CCDC89, AKAP3, TSBP1, YBX2, RNF126P1, RBMXL2, DDI1,
ADAM18, INCA1, CFAP206, C4orf17, KIF2B, ACTRT3, C1orf56, ADAM29, ZC3H14, ERICH6, CCDC87, SPA17, ACRBP, MIR663AHG, TCP11, PRKACG, ATP1A4, DAB1-AS1, KIF9, TBL2, TMPRSS12, FAM170A, ROPN1L, NT5C1B, TSSK4,
HSF2BP, C22orf23, C1orf94, TEX55, NUP210L, PIPSL, CCDC110, CATSPER3, AURKC, ZC2HC1C, ZBTB20, KCNU1, CMTM2, SPATA22, ABHD1, C9orf43, SPMIP4, PGK2, FTMT, CCIN, IHO1, LINC01304, SPINK2, ZFP91, SEPTIN12,
UBE2L5, TULP2, RPGRIP1, KRT18P55, RPL39L, FBXO25, IL13, SPDYA, MLF1, BTG4, TKTL2, RSPH6A, CCER1, ACRV1, DRC10, KRABD1, TEX30, LYZL2, CFAP53, FBXW5, TCP10L, CABYR, SMG7-AS1, CAGE1, RNF148,
EQTN, SUN3, ATP8B5P, MISFA, LINC00301, CCDC116, ADAM2, SHCBP1L, WDR87, DNAAF8, SPATA31F1, SENP1, SAXO1, DYDC1, LRRC18, CATSPERD, CCDC63, KIF2C, IGSF11-AS1, DCAF1, DSCR8, CASC16, COX8C, TTLL13, CFAP184,
EID3, TMCO2, ZC3H11D, RGPD4-DT, MARCHF10, CCDC169, CATSPERZ, TBATA, CETN1, GGN, LYZL1, PSMG1, LEF1-AS1, ASB17, CCDC136, TMEM202, CFAP210, DNAJC5B, KIF4B, RGSL1, TEX35, SFMBT1, LINC01191, FNDC11, MEX3C,
CUL1, LINC00635, ERICH2, FAM228A, GARIN1B, RIBC2, FAM217A, UBE2U, TSGA13, TEKT3, DYNLT2, WDR62, SAYSD1, SMAD1-AS2, LINC01815, CFAP97D1, EFCAB6, CIMAP1C, MARCHF11, LINC00347, SPACA7, MGAT4D, GPR135, SPATS1, USP29,
SYCE3, CCDC7, CENPU, DNAJC5G, PP2D1, TRIP12, CATSPERE, ST7-OT4, PHACTR2-AS1, TERB2, LINC01872, REXO5, SUN5, SPACA4, PDCL2, DBF4, BAG6, LINC01095, LINC01016, LINC00690, MS4A6E, LINC01206, BIRC8, CAPN11, LRWD1,
CNBD2, TMCO5A, CCDC185, GAPDHS, NUTM1, LARGE-AS1, FAM221B, CIMIP4, ZNF829, ODAD4, STARD6, CFAP107, CYLC2, EFCAB5, LINC00927, LINC00837, BPIFA3, MYADML, PCM1, CSMD2-AS1, DYNLRB2, C12orf42, LINC00879, GJA8, DDX4

Transcription factor: YBX1 (Y-box binding protein 1)
